# KLF8 (KLF transcription factor 8)

Organism: Homo sapiens
Source: ChEA3 tissue library, brain
Content: genes co-expressed with the factor in samples of this tissue

Co-expressed genes (300):
HTN1, FCRL5, ZC3H11D, GADL1, TMEM212, WDPCP, CYSLTR1, SLFN12L, CFAP69, KYNU, SHISA9, CCDC125, SPATA6L, TIGD1, KCNE4, FRK, C4BPB, SPTLC3, FAM241A, AL023806.1, POTEC, KLRD1, ARHGAP15, ZNF471, PARP15,
XAF1, RPAP2, ASTN2, TCAF2, CFLAR, ADAM32, SFT2D2, ACOT11, LINC02898, ATP10B, ERVW-1, FAM228B, FBXO15, ABCC9, MORC4, CCDC169, MIPOL1, TOGARAM2, AP002962.1, HTN3, TECRL, RP11-749H20.3, ASB3, OR4A14P, RDH16,
TMEM182, RP11-153M7.3, SULT1B1, OLA1P3, MCOLN3, ODF2L, FSIP2, CLN5, TPH2, INTU, NEDD4, AC008072.1, ACSM2A, GALR1, NXNL2, REXO1L1P, LDHAL6CP, TRAPPC3L, AKR1B15, REL, ABCA9, CPN2, GLB1L3, TMEM45A, APOL4,
RP11-536C10.3, ABCA6, BLOC1S6, NOPCHAP1, CTD-2554C21.2, SZT2, OPHN1, ALPK1, MYLK3, HELB, LCLAT1, ANKRD36C, RP11-455G16.1, ATP9B, TBC1D8B, ANKRD36BP2, PCDHA4, CCDC122, RP11-568K15.1, KCNV1, ZSCAN30, PUS7L, EPPIN, RASEF, B4GALNT2,
TBC1D32, TMC2, RP11-484L7.2, EYS, DELEC1, SLC5A1, CFAP54, CENPC, ASB4, CSPG4P12, ORC4, SCART1, KPNA5, EFCAB6, SPP2, DNAJC10, LHFPL5, NKTR, SOD2, RP11-307A17.2, ZNF638, ANKLE1, ANKRD36B, IGFL4, SHC4,
ANKRD36, PPP1R12A, ZNF519, KCNK6, SLC22A25, FAM47E, ABO, ANKRD20A19P, CHD9, C8orf34, RP11-526A4.1, CNTNAP3B, DYNAP, EFCAB3, TEX35, HTRA4, SULT1C5P, CAPS2, OPRM1, ADAMTSL3, EIF4E, FMO5, GBP4, PHC3, CCDC30,
MPV17L, TBC1D8, PGBD2, KIR3DX1, RP1-76C18.1, NAV3, MCF2L2, CYB5R4, WTIP, MCTP2, PDE6A, WHAMMP3, NOS1, MAB21L3, ZNF493, REV3L, MYORG, TFPI, RP11-386I23.1, SRD5A1, RP11-124L9.2, TRPM7, CCDC144A, NECTIN4, CPLANE1,
PNPLA5, AGO3, NPAP1, HSD17B2, ARID1B, DMD, NIBAN3, ZNF37A, PLEKHA5, PPIP5K2, KIAA1328, GSTO2, RP11-19G24.2, CYP3A5, PTPN7, ZNF37BP, TTN, MCOLN2, MUC20, SMG1, ADH4, CELF2, OPRD1, ZNF562, UGT1A1,
VPS13B, IYD, RGPD5, CA5B, SRSF6, AC024560.3, CTCFL, MTND1P32, BSND, CCDC150, HLA-DQA1, MYO3A, TSC22D2, HTR3B, TANC2, BAZ2B, IKZF3, FTO, GPR137C, UGGT2, SYNE3, N4BP2L2, DZIP3, MYOM3, GNPDA2,
TPTEP1, KMT2C, SLC14A2, CCDC90B, APOL6, SERPINA10, POU2AF1, SHISAL2A, PCMTD1, MBD5, POLR2J3, ASPA, TPRXL, RP11-47I22.4, TMPRSS4, PATE4, GTF2IP7, ANKRD20A5P, RP11-453N18.1, DGKA, PTBP2, ZNF382, TCF4, HERC2P9, ZNF292,
CRACR2A, ARL17A, SLC30A2, SHPRH, L2HGDH, ZNF224, ZNF667, POGZ, ACSM2B, RP11-203I2.2, BMS1P1, STRN3, DNM1P51, MAP1B, RBM44, RP11-10O17.1, RP11-646I6.3, F2RL3, ZNF774, BCAS3, AC008565.1, CATSPER2, GGT6, UBE3A, EFHC1,
TNFRSF9, MAGI2, MACF1, CCDC144BP, ALG11, ADGRF1, CYB5R5, OGA, TAC4, ETNK1, ZMYM2, CYP46A1, RP11-462B18.1, KCNH7, WFDC1, PGAP1, RUFY2, AC109486.1, RNF125, TCF23, ACTR3C, ZNF736, RP5-1000K24.2, CASP14, TMEM236
